Organism: Gallus gallus
Source: miRDB v6.0
Method: targets predicted by MirTarget, scored from 50 to 100; a score above 80 is most likely real

Predicted targets, score 80 to 90 (48):
ABI1, AGPAT5, BDH2, CAMK2D, CARMIL1, CDH5, CUL4B, EIF3J, ELOVL6, EPC1, FAM114A1, GIN1, GNAO1, GOLGA2, GOLM1, HAPLN1, HMGCS1, JAZF1, KDM3B, LOC107049024, LYPD6, MMP16, NF1, PCYT1B, PDE10A,
PFKFB4, PTPRB, RAD51B, RALGAPB, RASSF7, RBM38, SCNN1A, SETBP1, SGCD, SGCG, SMURF2, SUSD2, SV2B, SYNJ1, TAF4, TBC1D23, TBL1XR1, TENM1, TMEM132E, TNFRSF14, TTLL9, YWHAG, ZBTB8AL

Predicted targets, score 90 to 100 (22):
KLF5, LOC770392, KDM6A, PHF3, UBXN2B, RALBP1, TOLLIP, NETO1, GRIN2A, SGMS1, MYRIP, PDE7A, RHOT1, ABAT, GPR171, RAB39B, FAM219A, PSD3, TRIM29, TRABD2B, EXOC5, B9D1

Transcript models since retired from RefSeq, score 80 or more (41):
XM_004949222, XM_015289871, XM_015284848, XM_015296083, XM_015296375, XM_015296456, XM_004940455, XM_015282433, XM_015282946, XM_015287200, XM_015284849, XM_015282493, XM_015293903, XM_015290428, XM_015279885, XM_015275286, XM_015285994, XM_015287202, XM_015274672, XM_015284853, XM_015278191, XM_015280597, XM_015287207, XM_015290433, XM_015290427,
XM_015293906, XM_015285653, XM_425161, XM_015285654, XM_015284847, XM_015284851, XM_015286727, XM_015279884, XM_015282943, XM_015296374, XM_004939175, XM_015292499, XM_015289870, XM_015293904, XM_015289832, XM_015284850

microRNA: gga-miR-3064-5p
